Pathway: Sulfite Oxidase Deficiency
Species: Rattus norvegicus
Database: PathWhiz, Enrichment Map gene sets
Identifier: PW000508
Note: members projected from human orthologs

Genes (6):
Suox, Papss2, Bpnt1, Sult2b1, Chst11, Sult1a1
